Organism: Homo sapiens
Source: DisGeNET, all sources
Class: Disease or Syndrome; Congenital Abnormality

Score below 0.1, mostly text-mined (12):
- PMM2 (phosphomannomutase 2)
- AGA (aspartylglucosaminidase)
- EP300 (EP300 lysine acetyltransferase)
- PMM1 (phosphomannomutase 1)
- STIL (STIL centriolar assembly protein)
- ALG3 (ALG3 alpha-1,3- mannosyltransferase)
- SLC35A1 (solute carrier family 35 member A1)
- ALG6 (ALG6 alpha-1,3-glucosyltransferase)
- COG6 (component of oligomeric golgi complex 6)
- ALG8 (ALG8 alpha-1,3-glucosyltransferase)
- ALG12 (ALG12 alpha-1,6-mannosyltransferase)
- COG7 (component of oligomeric golgi complex 7)

Disease: Congenital, Hereditary, and Neonatal Diseases and Abnormalities
UMLS: C0027612
